Leukotriene E4
Homo sapiens, Harmonizome dataset CTD Gene-Chemical Interactions

A leukotriene that has formula C23H37NO5S. (Chemical Entities of Biological Interest Ontology, CHEBI_15650)

Link: http://ctdbase.org/detail.go?type=chem&acc=D017999
Set type: chemical
Association: gene-chemical associations by manual literature curation
Measurement: association by literature curation

Genes (8):
ALOX5, CYSLTR1, CYSLTR2, GPR17, IL13, MGST1, MUC5AC, PTGS1
